PLCD3 (Homo sapiens): relations recorded in curated interaction databases

PLCD3 interacts with AFF1 (BioGRID) [PMID 33961781]; AFF4 (BioGRID) [PMID 33961781]; AHCYL1 (BioGRID) [PMID 33961781]; AHCYL2 (IntAct/BioGRID) [PMID 28514442, 33961781]; ANKRD52 (BioGRID) [PMID 33961781]; ANLN (BioGRID) [PMID 31586073]; AP3B1 (BioGRID) [PMID 33961781]; AP3D1 (BioGRID) [PMID 33961781]; AP3M1 (BioGRID) [PMID 33961781]; AP3M2 (BioGRID) [PMID 33961781]; AP3S1 (BioGRID) [PMID 33961781]; ARHGAP22 (IntAct/BioGRID) [PMID 28514442, 33961781]; ARIH1 (IntAct/BioGRID) [PMID 27565346, 28514442, 33961781]; ARK2N (BioGRID) [PMID 33961781]; ARL15 (BioGRID) [PMID 33961781]; BRD2 (BioGRID) [PMID 33961781]; BRD3 (BioGRID) [PMID 33961781]; BRD4 (BioGRID) [PMID 33961781]; BTNL9 (BioGRID) [PMID 33961781]; CASQ2 (IntAct/BioGRID) [PMID 26186194, 28514442]; CD6 (BioGRID) [PMID 33961781]; CFTR (IntAct) [PMID 29924966, 36012204]; CHD8 (BioGRID) [PMID 33961781]; CHD9 (BioGRID) [PMID 33961781]; CIAO2A (BioGRID) [PMID 33961781].
PLCD3 interacts with CSNK2A1 (BioGRID) [PMID 33961781]; CSNK2A2 (BioGRID) [PMID 33961781]; CUL3 (IntAct) [PMID 34591642]; CWC22 (BioGRID) [PMID 33961781]; CWC27 (BioGRID) [PMID 33961781]; CXXC1 (BioGRID) [PMID 33961781]; DCAF1 (BioGRID) [PMID 33961781]; DCAF5 (BioGRID) [PMID 33961781]; DDX20 (BioGRID) [PMID 33961781]; DHPS (BioGRID) [PMID 33961781]; DISC1 (IntAct/BioGRID) [PMID 29961565]; EAF1 (IntAct/BioGRID) [PMID 26186194, 28514442, 33961781]; EEF1AKMT3 (BioGRID) [PMID 33961781]; EFNB1 (BioGRID) [PMID 33961781]; EFNB3 (IntAct/BioGRID) [PMID 28514442, 33961781]; EIF3A (BioGRID) [PMID 33961781]; ELL (BioGRID) [PMID 33961781]; ELL3 (BioGRID) [PMID 33961781]; EPDR1 (BioGRID) [PMID 33961781]; ESR1 (IntAct/BioGRID) [PMID 31527615]; ESR2 (BioGRID) [PMID 29509190]; FBP1 (BioGRID) [PMID 32041737]; FBXL19 (BioGRID) [PMID 33961781]; FGF1 (BioGRID) [PMID 33961781]; FTL (BioGRID) [PMID 33961781].
PLCD3 interacts with GEMIN2 (BioGRID) [PMID 33961781]; GEMIN6 (BioGRID) [PMID 33961781]; GPALPP1 (BioGRID) [PMID 33961781]; GPBP1L1 (IntAct/BioGRID) [PMID 28514442, 33961781]; GPR156 (IntAct/BioGRID) [PMID 28514442, 33961781]; HDAC6 (BioGRID) [PMID 35676659]; HDGFL2 (BioGRID) [PMID 33961781]; HIP1 (BioGRID) [PMID 33961781]; IFT52 (BioGRID) [PMID 33961781]; IFT74 (BioGRID) [PMID 33961781]; IFT81 (BioGRID) [PMID 33961781]; IGDCC4 (BioGRID) [PMID 33961781]; INSRR (BioGRID) [PMID 33961781]; KANK1 (BioGRID) [PMID 33961781]; KBTBD7 (BioGRID) [PMID 33961781]; KCNE3 (BioGRID) [PMID 33961781]; KIF14 (BioGRID) [PMID 31586073]; LRRC46 (IntAct/BioGRID) [PMID 26186194, 28514442, 33961781]; MAGEA9 (BioGRID) [PMID 33961781]; MAGEA9B (BioGRID) [PMID 33961781]; MCC (BioGRID) [PMID 33961781]; MLLT1 (BioGRID) [PMID 33961781]; MLLT3 (BioGRID) [PMID 33961781]; MYC (BioGRID) [PMID 29467282]; NAF1 (BioGRID) [PMID 33961781].
PLCD3 interacts with NOLC1 (BioGRID) [PMID 33961781]; NOS1AP (BioGRID) [PMID 33961781]; OPALIN (BioGRID) [PMID 33961781]; OSBPL6 (BioGRID) [PMID 33961781]; PIP4K2A (IntAct/BioGRID) [PMID 28514442, 33961781]; PIP4K2B (BioGRID) [PMID 33961781]; PIP4K2C (BioGRID) [PMID 33961781]; PPP1R12A (BioGRID) [PMID 33961781]; PPP1R15B (BioGRID) [PMID 33961781]; PRICKLE3 (IntAct/BioGRID) [PMID 28514442, 33961781]; RAD18 (BioGRID) [PMID 33961781]; RANBP10 (BioGRID) [PMID 33961781]; RELT (BioGRID) [PMID 33961781]; RIGI (BioGRID) [PMID 32513696]; RNF144A (BioGRID) [PMID 29212245]; RNPS1 (BioGRID) [PMID 33961781]; RTF1 (BioGRID) [PMID 33961781]; S100B (BioGRID) [PMID 33961781]; S100P (BioGRID) [PMID 33961781]; SDC2 (BioGRID) [PMID 33961781]; SETD1A (BioGRID) [PMID 33961781]; SF3B3 (BioGRID) [PMID 33961781]; SHQ1 (BioGRID) [PMID 33961781]; SKIL (BIND/IntAct/BioGRID/HPRD) [PMID 15231748]; SPEN (BioGRID) [PMID 33961781].
PLCD3 interacts with SYNPO (IntAct/BioGRID) [PMID 26496610]; TCOF1 (BioGRID) [PMID 33961781]; TICAM2 (BioGRID) [PMID 33961781]; TNIK (BioGRID) [PMID 33961781]; TOP3B (BioGRID) [PMID 35748872]; TRAT1 (BioGRID) [PMID 33961781]; TRIM67 (BioGRID) [PMID 36215168]; TRPC4AP (BioGRID) [PMID 33961781]; UBE2A (BioGRID) [PMID 28031328]; UBE2O (BioGRID) [PMID 33961781, 34921745]; UBTF (BioGRID) [PMID 33961781]; UBXN6 (BioGRID) [PMID 33961781]; VANGL1 (BioGRID) [PMID 33961781]; VANGL2 (BioGRID) [PMID 33961781]; WDR26 (BioGRID) [PMID 33961781]; WDR70 (BioGRID) [PMID 33961781]; ZCCHC10 (BioGRID) [PMID 33961781]; ZDHHC5 (IntAct) [PMID 31402609]; ZNRD2 (BioGRID) [PMID 33961781]; ZRANB2 (BioGRID) [PMID 33961781].